Organism: Homo sapiens
Source: Rat Genome Database disease ontology annotations
Evidence codes: IAGP association of genotype and phenotype

Genes annotated directly (1):
- PCDH12 (protocadherin 12): IAGP from ClinVar; IAGP from OMIM; IAGP from ClinVar PMID:25741868; 1 more

Disease: Diencephalic-Mesencephalic Junction Dysplasia Syndrome 1
Identifier: DOID:9002568
Synonyms: DMJDS1; microcephaly, seizures, spasticity, and brain calcification; MISSBC
Parent terms: is a microcephaly; is a Diencephalic-Mesencephalic Junction Dysplasia Syndromes
